GO term: xylosylprotein 4-beta-galactosyltransferase activity
Species: Mus musculus
Database: Gene Ontology annotations
Description: Catalysis of the reaction: UDP-galactose + O-beta-D-xylosylprotein = UDP + 4-beta-D-galactosyl-O-beta-D-xylosylprotein.
Identifier: GO:0046525
Synonyms: UDP-galactose:xylose galactosyltransferase activity
Parent terms: is a UDP-galactosyltransferase activity; is a catalytic activity, acting on a glycoprotein
Aspect: molecular function
Evidence codes: IBA biological aspect of ancestor; IEA electronic annotation; IMP mutant phenotype; ISO sequence orthology; ISS sequence or structural similarity

Genes annotated directly (1):
- B4galt7 (beta-1,4-galactosyltransferase 7): enables, IMP (part of glycosaminoglycan biosynthetic process) PMID:20809901; IEA; ISS; IBA; 1 more
